GO term: protein N-terminal-serine acetyltransferase activity
Species: Nakaseomyces glabratus CBS 138
Database: Gene Ontology annotations
Description: Catalysis of the reaction: acetyl-CoA + N-terminal L-seryl-[protein] = CoA + H+ + N-terminal Nalpha-acetyl-L-seryl-[protein].
Identifier: GO:1990189
Synonyms: peptide-serine-alpha-N-acetyltransferase activity
Parent terms: is a protein-N-terminal amino-acid acetyltransferase activity
Aspect: molecular function
Evidence codes: IEA electronic annotation

Genes annotated directly (1):
- CAGL0E04444g: enables, IEA
